Organism: Homo sapiens
Source: Enrichr library GWAS Catalog 2025
Set type: genes mapped to variants associated with a trait
Resource: https://www.ebi.ac.uk/gwas

Genes (11):
- FBXL17 (F-box and leucine rich repeat protein 17)
- HERC2 (HECT and RLD domain containing E3 ubiquitin protein ligase 2)
- IRF4 (interferon regulatory factor 4)
- OCA2 (OCA2 melanosomal transmembrane protein)
- SLC24A4 (solute carrier family 24 member 4)
- SLC24A5 (solute carrier family 24 member 5)
- SLC45A2 (solute carrier family 45 member 2)
- TENT4A (terminal nucleotidyltransferase 4A)
- TYR (tyrosinase)
- TYRP1 (tyrosinase related protein 1)
- VASH2 (vasohibin 2)

Gene list: EYE COLOR
